HELQ (Homo sapiens): relations recorded in curated interaction databases

HELQ interacts with ATR (IntAct/DIP/BioGRID) [PMID 24005329]; DHX16 (BioGRID) [PMID 22939629]; DHX9 (BioGRID) [PMID 22939629]; ERH (IntAct/BioGRID) [PMID 24981860]; FANCD2 (IntAct/DIP/BioGRID) [PMID 24005329]; FANCI (IntAct/DIP/BioGRID) [PMID 24005329]; H4C1 (IntAct/BioGRID) [PMID 24981860]; H4C11 (IntAct/BioGRID) [PMID 24981860]; H4C12 (IntAct/BioGRID) [PMID 24981860]; H4C13 (IntAct/BioGRID) [PMID 24981860]; H4C14 (IntAct/BioGRID) [PMID 24981860]; H4C15 (IntAct/BioGRID) [PMID 24981860]; H4C16 (IntAct/BioGRID) [PMID 24981860]; H4C2 (IntAct/BioGRID) [PMID 24981860]; H4C3 (IntAct/BioGRID) [PMID 24981860]; H4C4 (IntAct/BioGRID) [PMID 24981860]; H4C5 (IntAct/BioGRID) [PMID 24981860]; H4C6 (IntAct/BioGRID) [PMID 24981860]; H4C8 (IntAct/BioGRID) [PMID 24981860]; H4C9 (IntAct/BioGRID) [PMID 24981860]; HNF4A (BIND) [PMID 14988562]; POLN (BioGRID) [PMID 19995904]; RAD51B (IntAct/DIP/BioGRID) [PMID 24005329]; RAD51C (IntAct/DIP/BioGRID) [PMID 24005329]; RAD51D (IntAct/DIP/BioGRID) [PMID 24005329].
HELQ interacts with RIPK3 (BioGRID) [PMID 29883609]; RPA1 (IntAct/DIP/BioGRID) [PMID 24005329]; TUBA1B (IntAct/BioGRID) [PMID 24981860]; XRCC2 (IntAct/DIP/BioGRID) [PMID 24005329].